Organism: Homo sapiens
Source: Harmonizome dataset Pathway Commons Protein-Protein Interactions
Set type: interacting protein
Association: protein-protein associations from low-throughput or high-throughput protein-protein interaction data
Measurement: association by data aggregation

Genes (311):
ABCA1, ABCA9, ABCB1, ABRA, ACACA, ACACB, ACTC1, ADAMTS20, ADNP, AGK, AGPAT1, AHNAK, AHNAK2, AIFM2, AJAP1, ALPK3, ANLN, AP4B1, ARFGAP1, ARG1, ARID4B, ARID5B, ATM, ATP5F1C, ATP5PO,
ATP6V1D, BAHCC1, BICRA, BPTF, BRD10, BRWD1, BUB1, C4A, CACNA1G, CALCOCO2, CALD1, CAVIN3, CBFB, CCM2L, CDC26, CDC42EP1, CDK5RAP2, CDV3, CENPV, CEP170, CEP55, CFAP91, CFL1, CHAF1B, CKAP4,
CLEC11A, CLSTN1, CNOT11, CNOT4, CNTN5, CPSF2, CROCC, CSF1, CSMD2, CTBP1, CTR9, CYBA, CYP2U1, DACT1, DDX24, DDX47, DDX51, DENND3, DENND6B, DHX58, DIP2B, DIRAS2, DNAH8, DNAJB12, DPM1,
DUSP15, DYNC1LI1, DYNLRB1, EEA1, EHHADH, ELFN1, EP400, EPC1, ERBIN, ERP44, ETV3, ETV6, EXOSC1, FAF2, FAM117B, FANCM, FASTKD1, FERMT3, FLNA, FN1, FOSL2, FOXC2, FRMD6, FRMPD4, FZD10,
FZR1, GABRR1, GEMIN5, GFPT1, GPR158, GSK3B, GTF3C4, H1-1, H2AC4, H2AZ1, H2BC14, H3-3A, HADHB, HCFC2, HIRA, HK1, HNRNPC, HOXA10, HOXB5, HSD17B4, HSPB1, IGF2BP2, IL16, IL1B, IMMT,
INSM1, ITGAL, JUN, KALRN, KANK2, KARS1, KCNG3, KIAA0319, KIF12, KIF20B, KLF10, KMT2A, LBX2, LCN12, LGALS1, LGALS7B, LIMS1, LOX, LRP1B, LUZP1, MAGEB10, MAGI1, MAP1A, MAP3K1, MAP3K5,
MAP3K7, MAP7D1, MAST4, MATN4, MAX, MCF2L2, MCM4, MCTP2, MED12L, MFHAS1, MIB1, MIDEAS, MRGBP, MRPL14, MRTFA, MTRF1, MUC3A, MUC5AC, MYC, MYO18A, MYO1D, NAIP, NAV3, NCOR1, NCOR2,
NFIL3, NOMO2, NPC1L1, NPR1, NPTX2, NRDC, NUP98, OBSCN, OPHN1, OTUD4, PADI2, PALD1, PCBP2, PDHA2, PDLIM4, PDS5B, PFDN2, PGD, PHF20, PHF6, PITX2, PKM, PLA2G4A, PLEKHH1, PLOD2,
PML, POLG, POLR3A, POP4, PPA2, PPIP5K2, PPP2R3B, PREX2, PRG4, PRKAR1B, PRR11, PRRC2A, PSMA3, PSMC1, PSMD2, PTBP1, QPCTL, RAB11FIP5, RAD50, RAG1, RALGAPA1, RBFA, RBFOX2, RBM10, RBM39,
RFX7, RIMS2, RPL26L1, RPP30, RPRD2, RPS16, RPS2, RPS21, RPS27L, RRM1, RRP1B, RUNX1, RUNX2, SACS, SBNO2, SDF4, SDHA, SEC11C, SERPINH1, SETX, SGO2, SH3RF1, SHANK2, SHE, SIPA1L3,
SLC25A10, SMARCA5, SMC6, SMTN, SMYD4, SNRPD2, SNRPF, SNX19, SPATA31H1, SQOR, ST6GALNAC6, SUCLG1, SUCLG2, SYNE1, TAF2, TBL2, TDG, TENM2, TEX2, TMEM131L, TMPRSS11A, TNFRSF18, TNPO1, TNR, TNS2,
TPH1, TPP1, TRABD2A, TRAK1, TRAP1, TRPM1, TRRAP, TUBA4A, TUBB3, TUBB6, TUFM, TXN, UBA1, UBA52, UBTF, UQCRFS1, USP10, USP36, USP48, WDFY3, WIPF1, XKRX, XYLT1, YAF2, ZBTB18,
ZBTB40, ZC3H18, ZC3H7B, ZFHX3, ZNF106, ZNF354B, ZNF541, ZNF586, ZNF703, ZNF740, ZZEF1

Set: SAMD9L
sterile alpha motif domain containing 9-like.  (NCBI Entrez Gene Database, 219285)
Link: http://www.ncbi.nlm.nih.gov/gene/219285
